response to iron(II) ion (GO:0010040)
Homo sapiens, miEAA, GO Annotations indirect mature

microRNAs (23):
hsa-miR-153-3p, hsa-miR-1914-5p, hsa-miR-1976, hsa-miR-208a-5p, hsa-miR-208b-5p, hsa-miR-34b-3p, hsa-miR-34c-5p, hsa-miR-4279, hsa-miR-4503, hsa-miR-4722-3p, hsa-miR-4735-5p, hsa-miR-556-5p, hsa-miR-5571-5p, hsa-miR-660-3p, hsa-miR-6727-3p, hsa-miR-6747-3p, hsa-miR-6791-3p, hsa-miR-6792-5p, hsa-miR-6807-5p, hsa-miR-6829-3p, hsa-miR-6858-3p, hsa-miR-7-5p, hsa-miR-8055
